# G protein-coupled serotonin receptor signaling pathway

Organism: Rattus norvegicus
Source: Gene Ontology annotations
Aspect: biological process
Evidence codes: IEA electronic annotation; ISO sequence orthology; ISS sequence or structural similarity

The series of molecular signals generated as a consequence of a G protein-coupled serotonin receptor binding to one of its physiological ligands.

Genes annotated directly (5):
- Gnaz (G protein subunit alpha z): acts upstream of or within, ISO
- Htr2a (5-hydroxytryptamine receptor 2A): involved in, IEA; ISO
- Htr2b (5-hydroxytryptamine receptor 2B): involved in, ISS; ISO
- Htr2c (5-hydroxytryptamine receptor 2C): involved in, ISO
- Insl3 (insulin-like 3): involved in, ISO

Genes annotated directly: involved in, IEA (4):
- Drd1 (dopamine receptor D1)
- Drd4 (dopamine receptor D4)
- Htr6 (5-hydroxytryptamine receptor 6)
- Htr7 (5-hydroxytryptamine receptor 7)

Further genes annotated to more specific terms (11):
Gnai1 Gnao1 Gnaq Htr1a Htr1b Htr1d Htr1f Htr4 Htr5a Htr5b Plcb3

Identifier: GO:0098664
Synonyms: G-protein coupled serotonin receptor signaling pathway
Parent terms: is a G protein-coupled receptor signaling pathway
Child terms with annotated genes: adenylate cyclase-inhibiting serotonin receptor signaling pathway (9); phospholipase C-activating serotonin receptor signaling pathway (6)
